Organism: Macaca mulatta
Source: Gene Ontology annotations
Aspect: biological process
Evidence codes: IEA electronic annotation

Genes annotated directly (1):
- SOD2 (superoxide dismutase 2): involved in, IEA

GO term: positive regulation of phenotypic switching
Any process that activates or increases the frequency, rate or extent of phenotypic switching.
Identifier: GO:1900241
Synonyms: up regulation of phenotypic switching; up-regulation of phenotypic switching; upregulation of phenotypic switching
Parent terms: is a positive regulation of cellular process; is a regulation of phenotypic switching
Regulates: positively regulates phenotypic switching
